positive regulation of mast cell activation by Fc-epsilon receptor signaling pathway
Homo sapiens, Gene Ontology annotations

An Fc-epsilon receptor signaling pathway that results in the change in morphology and behavior of a mast cell resulting from exposure to a cytokine, chemokine, soluble factor, or to (at least in mammals) an antigen which the mast cell has specifically bound via IgE bound to Fc-epsilonRI receptors.

Identifier: GO:0038097
Synonyms: Fc epsilon RI-dependent mast cell activation; Fc epsilon RI-mediated mast cell activation; positive regulation of mast cell activation by Fc-epsilon receptor signalling pathway
Parent terms: is a Fc receptor mediated stimulatory signaling pathway; is a positive regulation of mast cell activation; is a Fc-epsilon receptor signaling pathway
Aspect: biological process
Evidence codes: IEA electronic annotation; ISS sequence or structural similarity

Genes annotated directly (1):
- NR4A3 (nuclear receptor subfamily 4 group A member 3): involved in, ISS; IEA
